Relations of Homo sapiens RPS10 in MSigDB transcription factor motif sets, through Pathway Commons

RPS10 has its expression controlled by GABPB1; SREBF1.